Organism: Mus musculus
Source: PanglaoDB
Organ: Blood
Germ layer: Mesoderm

Canonical markers (30):
Alas2, Cd44, Cd47, Cd55, Cd59a, Cldn13, Edrf1, Epb41, Epb41l2, Epb42, Gypa, Gypc, Hba-a1, Hba-a2, Hbb-bs, Hbb-bt, Itga4, Kel, Kit, Klf1, Rhag, Rhd, Cd36, Slc25a37, Snca,
Thbs1, Thrb, Tspan33, Urod, Uros

Other markers (43):
Cox6b2 Fech Ermap Pfas Arg1 Stfa1 Rsad2 Ccna2 Ucp2 Kcnn4 Ncoa4 Ceacam1 Apoa1 Pklr Vamp5 Ahsg Ubb Slc25a39 Tmcc2 S100a8 Hmbs Pan3 Hemgn Fosb Ca1
Lox S100a9 Asns Dcaf12 Epor H2ac23 Slc4a1 Hbb-bh1 Htatsf1 Rbm38 Gh Bpgm Hexa Hba-x Aqp1 Pnpo Alad Tspo2

Cell type: Erythroid-like and erythroid precursor cells
